rRNA pseudouridine synthesis
Danio rerio, ZFIN single-gene phenotypes, by affected structure or process

The intramolecular conversion of uridine to pseudouridine in an rRNA molecule.

Identifier: GO:0031118
Parent terms: is a rRNA modification; is a pseudouridine synthesis
Aspect: biological process

Genes whose perturbation gives this phenotype (1):
- dkc1 (dyskerin pseudouridine synthase 1): (process quality) dkc1<elu1/elu1> (TU) ZDB-PUB-200620-13; (process quality) dkc1<elu3/elu3> (TU) ZDB-PUB-200620-13
